Structure: imaginal disc epithelial cell
Species: Drosophila melanogaster
Database: Alliance of Genome Resources curated wild-type expression
Description: A columnar epithelial cell with distinct apical-basal polarity. The apical surface has microvilli with dense plaques at their tips. A cortical network (ring) of actin filaments underlies the apical surface, extends into the microvilli and is associated with a zonula adherens which encircles each cell. Below this is a broad region of pleated sheet type septate junctions connecting all lateral surfaces to adjacent cells. Plaque-like gap junctions occur mainly interspersed among septate junctions and, at a lower frequency, below them. Small, sparsely distributed hemidesmosomes attach these cells to the underlying basal lamina.
Identifier: FBbt:00007108
Parent terms: is a larval epithelial cell; part of disc epithelium proper
Child terms with annotated genes: mystery cell (4)

Genes expressed here (2):
- dpy (dumpy): (larval stage, in situ reporter) PMID:26190146
- mgl (Megalin): (larval stage, immunohistochemistry) PMID:21138977

Further genes annotated to more specific terms (4):
boss, Jra, ro, sev
